Organism: Sus scrofa
Source: Gene Ontology annotations
Aspect: molecular function
Evidence codes: IBA biological aspect of ancestor; IEA electronic annotation

Genes annotated directly: enables, IBA (11):
- GPR149 (G protein-coupled receptor 149)
- OPRK1 (opioid receptor kappa 1)
- CMKLR2 (chemerin chemokine-like receptor 2)
- OPRL1 (opioid related nociceptin receptor 1)
- NPBWR2 (neuropeptides B and W receptor 2)
- SSTR5 (somatostatin receptor 5)
- SSTR1 (somatostatin receptor 1)
- SSTR3 (somatostatin receptor 3)
- NPBWR1 (neuropeptides B and W receptor 1)
- OPRM1 (opioid receptor mu 1)
- OPRD1 (opioid receptor delta 1)

Genes annotated directly: enables, IEA (4):
- GPR37 (G protein-coupled receptor 37)
- GPR171 (G protein-coupled receptor 171)
- MC3R (melanocortin 3 receptor)
- MC4R (melanocortin 4 receptor)

Further genes annotated to more specific terms (1):
- NMUR2 (neuromedin U receptor 2)

GO term: neuropeptide binding
Interacting selectively and non-covalently and stoichiometrically with neuropeptides, peptides with direct synaptic effects (peptide neurotransmitters) or indirect modulatory effects on the nervous system (peptide neuromodulators).
Identifier: GO:0042923
Parent terms: is a peptide binding
Child terms with annotated genes: neuromedin U binding (1)
